muscular dystrophy-dystroglycanopathy type B5
Homo sapiens, Rat Genome Database disease ontology annotations

A congenital muscular dystrophy characterized by autosomal recessive inheritance of muscular dystrophy with variable penetrance of intellectual disability and structural brain abnormalities that has material basis in homozygous or compound heterozygous mutation in the FKRP gene on chromosome 19q13.3.

Identifier: DOID:0110635
Synonyms: congenital muscular dystrophy 1C; congenital muscular dystrophy-dystroglycanopathy with or without impaired intellectual development, type B5; congenital muscular dystrophy, FKRP-related; MDC1C; MDDGB5; muscular dystrophy-dystroglycanopathy (congenital with or without impaired intellectual development), type B, 5
Parent terms: is a autosomal recessive disease; is a muscular dystrophy-dystroglycanopathy type B
Evidence codes: IAGP association of genotype and phenotype; ISS sequence or structural similarity

Genes annotated directly (1):
- FKRP (fukutin related protein): IAGP from OMIM; IAGP from ClinVar PMID:11592034; IAGP from ClinVar PMID:14652796; 9 more
